Organism: Danio rerio
Source: FishEnrichr library GO Biological Process GeneRIF
Set type: genes linked to the term through PubMed papers that mention both

Genes (10):
cnbpb crispld2 dcaf7 frzb gpc4 grhl3 irf6 wls wnt5b wnt9a

Set: roof of mouth development (GO:0060021)
